Organism: Mus musculus
Source: Gene Ontology annotations
Aspect: biological process
Evidence codes: IBA biological aspect of ancestor; IDA direct assay; IEA electronic annotation; IMP mutant phenotype; ISO sequence orthology; ISS sequence or structural similarity

Genes annotated directly (9):
- Afmid (arylformamidase): involved in, IEA
- Haao (3-hydroxyanthranilate 3,4-dioxygenase): involved in, IBA; IEA
- Ido1 (indoleamine 2,3-dioxygenase 1): involved in, IBA
- Ido2 (indoleamine 2,3-dioxygenase 2): involved in, IBA
- Kmo (kynurenine 3-monooxygenase): involved in, IEA
- Kynu (kynureninase): involved in, IEA
- Nadsyn1 (NAD synthetase 1): involved in, IDA PMID:25423279; ISS; IBA; IEA; 1 more
- Nmnat2 (nicotinamide nucleotide adenylyltransferase 2): involved in, IDA PMID:25423279
- Qprt (quinolinate phosphoribosyltransferase): involved in, IMP PMID:30127395; IMP PMID:30478397; IMP PMID:37078472

GO term: 'de novo' NAD+ biosynthetic process from L-tryptophan
The chemical reactions and pathways resulting in the formation of nicotinamide adenine dinucleotide (NAD+), beginning with the catabolism of L-tryptophan into the precursor quinolinate. NAD+ is a coenzyme that interconverts with its reduced form, NADH, in many redox and catabolic reactions.
Identifier: GO:0034354
Synonyms: 'de novo' NAD biosynthetic process from L-tryptophan
Parent terms: is a aromatic amino acid metabolic process; is a NAD+ biosynthetic process; is a indole-containing compound metabolic process; is a proteinogenic amino acid metabolic process
